# ESRRG (estrogen related receptor gamma)

Organism: Homo sapiens
Source: ChEA3 tissue library, cervix
Content: genes co-expressed with the factor in samples of this tissue

Co-expressed genes (300):
PRKCE, KRT8P29, MCCD1, SPATA32, SLC25A2, DENND2B, RP11-739N20.3, PI4K2A, TP53TG5, RP11-201O14.2, CAND2, KRABD2, RP11-270F18.2, QRFP, COLEC11, CABLES2, RP13-672B3.5, FOXL1, AC020550.7, RP11-712L6.8, MAP2K3, MCF2L, GSTO2, CMIP, RP11-313H3.1,
ANKLE1, OLFM1, PCID2, NDUFB8P2, RP11-179H18.8, ST6GALNAC2, RPL7P35, TRPS1, MROH2A, RP11-117N2.2, MRPL32P1, GNAT1, RP11-434I12.5, RP11-430C7.2, PROZ, RP11-849F2.7, CRB2, RP11-713C19.1, MPL, RP4-597N16.1, DUSP4, NUAK2, ITPRIP, CPN2, AMOTL2,
FABP2, VHLL, TTC21A, RP11-158M2.6, RBBP8NL, AC073657.1, ODF4, AC083855.5, MED28P1, RP11-384A12.1, RP11-1167A19.6, FOXC2, COL23A1, RBPJL, CDHR5, RP11-559N14.6, KIF17, RP11-365D23.2, CTB-10G5.1, PKLR, ITIH2, SSX7, AMPD1, RP11-462D18.2, RP5-930J4.5,
CFAP141, KLF10, RP11-59H1.1, CFAP74, ABCG8, METRNL, RPL15P4, AC079753.4, ADAMTSL4, RP11-681L4.2, CTC-311G1.1, DIPK1A, RP11-681L4.1, SOWAHD, TMBIM7P, CELA2B, SLC23A1, AKR1B1P6, RPSAP71, AK3P5, RP11-472E5.3, METTL25B, CNTN2, SNAPC5, CMKLR2,
TBXT, GP1BA, EFCAB8, RP11-40B20.1, MGAT4C, MATN4, RP11-391L3.5, MECOM, OSBPL10, OR11H4, ITGB1BP2, ACTBP14, FNDC7, SLC6A13, RPL39P5, INF2, PRR13P4, RP11-397P13.6, MAMSTR, ONECUT1, RP11-534P19.1, TMEM190, RP11-486O13.5, CELA2A, GNAI2P2,
ZPBP2, SPDYE2B, HLA-V, OR11M1P, TEX101, BNIPL, HNRNPA3P9, ANK1, RAPSN, RP11-618M23.1, CAPN12, CTC-311G1.2, FCF1P6, RP11-339F13.2, VSTM5, FHL2, XXBAC-BPG16N22.5, CSNK1E, CTD-2552B11.3, ATP2B2, CHRNA1, KLB, AC064836.3, MTRNR2L11, WDR95P,
AC018442.1, CSRNP1, RP11-63P12.2, ITIH1, RP11-385D13.1, SLC9A3P3, CHMP1B2P, AC073072.6, LHFPL5, AACSP1, AC068491.3, AL590762.6, TPRKBP1, CDC42EP2, TEX13C, CTD-2267D19.7, RP11-184C23.4, RP11-295B17.6, BICD1P1, MKI67P1, ASB11, AC133644.3, SLC8A3, WWC1, OR10B1P,
RPSAP67, NPM1P46, BCAR3, AC019206.1, RP1-223H12.5, AC064853.3, RP11-215P8.1, ANKRD20A19P, PHF19, IFNWP18, CACNG5, DLEC1P1, GABRR1, FCAMR, OPN1SW, AC073551.1, GNAL, DRD3, FAM181B, B3GAT3P1, AC005477.1, RP11-407N17.2, CH17-124M20.1, OR7E23P, RAB3C,
RP11-46A10.8, RPL31P52, THRAP3P1, RP11-294L11.1, KARS1P2, PHOX2B, RPS23P5, ALG1L13P, CHGA, AP001425.14, RP3-522J7.5, RP11-49I11.2, CH507-254M2.4, KLHL25, CYCSP52, AP000648.6, RP4-713B5.2, RP11-529F4.1, IFNWP9, RP11-745A24.1, CDC27P1, RP11-255B23.1, THEMIS3P, SMNDC1, COX6B2,
SIM1, SFTPA1, CYFIP2, COL25A1, KRT8P28, OPALIN, IFNA10, CTA-313A17.5, PLEKHG6, TMC2, OR5AU1, TNPO1P3, TNP2, ITIH3, RP11-59D5__B.3, KRT18P35, KLHL35, COP1P1, VWA3A, PPP1R1C, PATL2, PSD, LDLRAD4, TTLL9, TRIP13,
ARTN, CTC-571O20.1, ADAM5, RPL29P14, TGM6, COX6CP11, TNN, BTF3P6, LAGE3P1, CSTPP1, F9, WNT4, ALPL, RCC2P8, PGBD5, SCN3B, RPL7L1P10, TTC34, ANKLE2, MINDY1, GHSR, AC092066.6, RPS6KL1, EPGN, IFNA7,
SMARCE1P3, IFNWP5, RP11-294J22.5, DRC9, PRKCZ, SLC9A5, OR2AE1, EPHX3, OTP, RPS29P6, AC010970.2, LCT, SLC9C1, RP5-1099C19.2, SEC24A, RP11-553L6.3, RP11-639E23.1, DBX1, RP1-182O16.2, AC002056.3, TUBD1, LIF, DUXAP6, AC008759.1, RP11-457P14.6
